GO term: glutamate synthase activity
Species: Drosophila melanogaster
Database: Gene Ontology annotations
Description: Catalysis of the formation of L-glutamine and 2-oxoglutarate from L-glutamate, using NADH, NADPH or ferredoxin as hydrogen acceptors.
Identifier: GO:0015930
Parent terms: is a oxidoreductase activity, acting on the CH-NH2 group of donors
Child terms with annotated genes: glutamate synthase (NADH) activity (1); glutamate synthase (ferredoxin) activity (1)
Aspect: molecular function
Evidence codes: IEA electronic annotation

Genes annotated directly (1):
- CG9674 (uncharacterized protein): enables, IEA
